# corticospinal neuron axon guidance through spinal cord

Organism: Rattus norvegicus
Source: Gene Ontology annotations
Aspect: biological process
Evidence codes: ISO sequence orthology

The process in which the migration of an axon growth cone of a pyramidal cell that is part of the corticospinal tract is directed after decussation through the spinal cord in response to a combination of attractive and repulsive cues.

Genes annotated directly (1):
- Slit2 (slit guidance ligand 2): involved in, ISO

Identifier: GO:0021972
Synonyms: corticospinal neuron axon pathfinding through spinal cord
Parent terms: is a axon guidance; part of corticospinal neuron axon guidance
